# glycosylceramide flippase activity

Organism: Rattus norvegicus
Source: Gene Ontology annotations
Aspect: molecular function
Evidence codes: IEA electronic annotation; ISO sequence orthology

Catalysis of the movement of glycosylceramide from the exoplasmic to the cytosolic leaflet of a membrane, using energy from the hydrolysis of ATP. Glycosylceramides are ceramides containing a functional group derived from a sugar.

Genes annotated directly (3):
- Atp10b (ATPase phospholipid transporting 10B): enables, IEA; ISO
- Atp10a (ATPase phospholipid transporting 10A (putative)): enables, IEA; ISO
- Atp10d (ATPase phospholipid transporting 10D (putative)): enables, IEA; ISO

Identifier: GO:0140351
Synonyms: glycoceramide flippase activity; glycosylceramide flippase activity (exoplasmic to cytosolic leaflet)
Parent terms: is a sphingolipid intramembrane carrier activity; is a flippase activity
